# GOMF_CELL_ADHESION_MEDIATOR_ACTIVITY

Organism: Homo sapiens
Source: MSigDB 2026.2.Hs, GO molecular function

cell adhesion mediator activity

Members (104):
ADGRL3, ANXA1, ANXA2, BAIAP2, BAIAP2L1, BCAM, BSG, CD200, CD209, CD47, CDC42EP1, CDH1, CDH5, CLDN19, CLDN3, CLDN6, CLDN9, CLSTN1, CLSTN2, CLSTN3, CNN3, CNTN1, CNTN2, CNTN4, CNTN5,
CNTN6, CTNND1, CXADR, DAG1, DSC2, DSCAM, DSCAML1, DSG2, DSP, EMB, EMILIN1, EPCAM, ESAM, GLDN, HMCN1, IGSF9, ITGA1, ITGA10, ITGA11, ITGA2, ITGA2B, ITGA9, ITGAD, ITGAL, ITGAM,
ITGAX, ITGB1, ITGB2, ITGB3, IZUMO1, JAM3, JUP, KRT18, LRRC4, LRRC4B, LRRC4C, MADCAM1, MIP, MYPN, NECTIN1, NECTIN3, NECTIN4, NEXN, NFASC, NINJ1, NINJ2, NLGN1, NLGN2, NLGN3, NLGN4X,
NLGN4Y, NPTN, NRCAM, NTNG1, NTNG2, PAK4, PALLD, PDLIM1, PDLIM5, PKP2, PKP3, PLAUR, PLXNB3, PPP1CA, PVR, RAB10, ROBO3, ROBO4, RPSA, RPSA2, S100A11, SIRPA, STXBP6, SVEP1, TMIGD1,
TMOD3, TRIM29, VCAM1, VTN

Exact source: GO:0098631
